Organism: Homo sapiens
Source: Harmonizome dataset InterPro Predicted Protein Domain Annotations
Set type: protein domain
Association: protein-protein domain associations by sequence similarity to domain signatures
Measurement: association by computational motif search

Genes (9):
LDHA, LDHAL6A, LDHAL6B, LDHB, LDHC, MDH1, MDH1B, MDH2, UEVLD

Gene set: Lactate dehydrogenase/glycoside hydrolase, family 4, C-terminal
Link: https://www.ebi.ac.uk/interpro/entry/IPR015955
